Adipocyte, Heart
Homo sapiens, CellMarker 2.0

Cell Ontology: CL:0000136
Papers: Reactivation of the Epicardium at the Origin of Myocardial Fibro-Fatty Infiltration During the Atrial Cardiomyopathy. Circulation research 2020 (PMID 32175811) | Cells of the adult human heart. Nature 2020 (PMID 32971526)
Tissue: Heart
Condition: normal

Marker genes (6):
- GPAM (glycerol-3-phosphate acyltransferase, mitochondrial): experiment (PMID 32971526)
- FASN (fatty acid synthase): experiment (PMID 32971526)
- Perilipin: experiment (PMID 32175811)
- ADIPOQ (adiponectin, C1Q and collagen domain containing): experiment (PMID 32971526)
- PDGFRB (platelet derived growth factor receptor beta): reported as PDGFR; experiment (PMID 32175811)
- LEP (leptin): experiment (PMID 32971526)
